# polyneuropathy

Organism: Rattus norvegicus
Source: Rat Genome Database disease ontology annotations
Evidence codes: IEP expression pattern; ISO sequence orthology

A peripheral system disease that is characterized by damage affecting peripheral nerves (peripheral neuropathy) in roughly the same areas on both sides of the body, featuring weakness, numbness, pins-and-needles, and burning pain.

Genes annotated directly (60):
- Agtpbp1 (ATP/GTP binding carboxypeptidase 1): ISO from ClinVar PMID:25741868
- Alg2 (ALG2, alpha-1,3/1,6-mannosyltransferase): ISO from ClinVar PMID:25741868
- Apoa4 (apolipoprotein A4): ISO PMID:19589605
- Atm (ATM serine/threonine kinase): ISO from ClinVar PMID:11889466
- B2m (beta-2 microglobulin): ISO from ClinVar PMID:25741868
- Cacna1g (calcium voltage-gated channel subunit alpha1 G): ISO from ClinVar PMID:25741868
- Ccnf (cyclin F): ISO from ClinVar PMID:25741868
- Cntnap1 (contactin associated protein 1): ISO from ClinVar PMID:25741868
- Cst3 (cystatin C): ISO PMID:11134381
- Dync1h1 (dynein cytoplasmic 1 heavy chain 1): ISO from ClinVar PMID:28492532
- Epo (erythropoietin): ISO from CTD PMID:17010629
- Fcgr3a (Fc gamma receptor 3A): treatment, ISO PMID:24487381
- Fga (fibrinogen alpha chain): ISO from ClinVar PMID:25741868
- Gars1 (glycyl-tRNA synthetase 1): ISO from ClinVar PMID:25741868
- Gdap1 (ganglioside-induced differentiation-associated-protein 1): ISO from ClinVar PMID:12499475
- Gjb1 (gap junction protein, beta 1): ISO from ClinVar PMID:14960772
- Gnb4 (G protein subunit beta 4): ISO from ClinVar PMID:25741868
- Gpd1 (glycerol-3-phosphate dehydrogenase 1): ISO from ClinVar
- Hcn2 (hyperpolarization activated cyclic nucleotide gated potassium and sodium channel 2): ISO from ClinVar PMID:25741868
- Ighmbp2 (immunoglobulin mu DNA binding protein 2): ISO from ClinVar PMID:14506069
- Il1b (interleukin 1 beta): treatment, IEP PMID:29307658
- Il6 (interleukin 6): ISO PMID:19131463
- Inf2 (inverted formin 2): ISO from ClinVar PMID:25741868
- Kcnc3 (potassium voltage-gated channel subfamily C member 3): ISO from ClinVar PMID:28492532
- Kif1a (kinesin family member 1A): ISO from ClinVar PMID:21820098
- Lmna (lamin A/C): ISO from ClinVar PMID:28492532
- Lrsam1 (leucine rich repeat and sterile alpha motif containing 1): ISO from ClinVar PMID:25741868
- Med25 (mediator complex subunit 25): ISO from ClinVar PMID:28492532
- Mme (membrane metallo-endopeptidase): ISO from ClinVar PMID:28492532
- Mpz (myelin protein zero): ISO from ClinVar PMID:10093067
- mt-Nd1 (NADH dehydrogenase 1, mitochondrial): ISO from ClinVar PMID:23246842
- Myh14 (myosin heavy chain 14): ISO from ClinVar PMID:25741868
- Ngly1 (N-glycanase 1): ISO from ClinVar PMID:24651605
- Pigg (phosphatidylinositol glycan anchor biosynthesis, class G): ISO from ClinVar PMID:25741868
- Plcg2 (phospholipase C, gamma 2): ISO from ClinVar PMID:25741868
- Pmp22 (peripheral myelin protein 22): ISO from ClinVar PMID:10078969; ISO PMID:9409359
- Pnpla6 (patatin like domain 6, lysophospholipase): ISO from CTD PMID:22819951
- Polg (DNA polymerase gamma, catalytic subunit): ISO from ClinVar PMID:11431686
- Polr3a (RNA polymerase III subunit A): ISO from ClinVar PMID:21855841
- Polr3b (RNA polymerase III subunit B): ISO from ClinVar PMID:22036172
- Reep1 (receptor accessory protein 1): ISO from ClinVar PMID:25741868
- RT1-Db1 (RT1 class II, locus Db1): ISO PMID:20211906
- Ryr1 (ryanodine receptor 1): ISO from ClinVar PMID:11524458
- Scn10a (sodium voltage-gated channel alpha subunit 10): ISO from ClinVar PMID:25741868
- Scn11a (sodium voltage-gated channel alpha subunit 11): ISO from ClinVar
- Scp2 (sterol carrier protein 2): ISO from CTD PMID:16685654
- Serpine1 (serpin family E member 1): ISO PMID:9201602
- Setx (senataxin): ISO from ClinVar PMID:25741868
- Smc1a (structural maintenance of chromosomes 1A): ISO from ClinVar PMID:25741868
- Sod2 (superoxide dismutase 2): ISO PMID:12815947
- Sod3 (superoxide dismutase 3): ISO PMID:12815947
- Spg11 (SPG11 vesicle trafficking associated, spatacsin): ISO from ClinVar PMID:17322883
- Sqstm1 (sequestosome 1): ISO from ClinVar PMID:25741868
- Tardbp (TAR DNA binding protein): ISO from ClinVar PMID:18802454
- Tnfaip3 (TNF alpha induced protein 3): ISO from ClinVar PMID:25741868
- Tp53 (tumor protein p53): ISO from ClinVar PMID:10871862
- Trpv4 (transient receptor potential cation channel, subfamily V, member 4): ISO from ClinVar PMID:25741868
- Tymp (thymidine phosphorylase): ISO from ClinVar PMID:15781193
- Umod (uromodulin): ISO from ClinVar
- Washc5 (WASH complex subunit 5): ISO from ClinVar PMID:25741868

Further genes annotated to more specific terms (61):
- Slc22a5 (solute carrier family 22 member 5)
- Sptlc1 (serine palmitoyltransferase, long chain base subunit 1)
- Atl1 (atlastin GTPase 1)
- Ngf (nerve growth factor)
- Elp1 (elongator acetyltransferase complex subunit 1)
- Scn9a (sodium voltage-gated channel alpha subunit 9)
- Ccl5 (C-C motif chemokine ligand 5)
- Rpia (ribose 5-phosphate isomerase A)
- Acox1 (acyl-CoA oxidase 1)
- Retreg1 (reticulophagy regulator 1)
- Hcrt (hypocretin neuropeptide precursor)
- Hars1 (histidyl-tRNA synthetase 1)
- Atl3 (atlastin GTPase 3)
- Coq8b (coenzyme Q8B)
- Dhh (desert hedgehog signaling molecule)
- Tecpr2 (tectonin beta-propeller repeat containing 2)
- Arl6ip1 (ARL6 interacting reticulophagy regulator 1)
- Gdnf (glial cell derived neurotrophic factor)
- Hnf1a (HNF1 homeobox A)
- Dmxl2 (Dmx-like 2)
- Ccl2 (C-C motif chemokine ligand 2)
- Zfhx2 (zinc finger homeobox 2)
- Psmc3 (proteasome 26S subunit, ATPase 3)
- Dst (dystonin)
- Igf1r (insulin-like growth factor 1 receptor)
- Cd86 (CD86 molecule)
- Aire (autoimmune regulator)
- Prdm12 (PR/SET domain 12)
- Flvcr1 (FLVCR choline and heme transporter 1)
- Col4a1 (collagen type IV alpha 1 chain)
- Kbtbd13 (kelch repeat and BTB domain containing 13)
- Abhd12 (abhydrolase domain containing 12, lysophospholipase)
- Igf1 (insulin-like growth factor 1)
- Rfc1 (replication factor C subunit 1)
- Abca1 (ATP binding cassette subfamily A member 1)
- Uqcrc1 (ubiquinol-cytochrome c reductase core protein 1)
- Sox10 (SRY-box transcription factor 10)
- Igf2 (insulin-like growth factor 2)
- Ntrk1 (neurotrophic receptor tyrosine kinase 1)
- Mmp9 (matrix metallopeptidase 9)
- Grm5 (glutamate metabotropic receptor 5)
- Kif5a (kinesin family member 5A)
- Slc52a2 (solute carrier family 52 member 2)
- Bace1 (beta-secretase 1)
- Cct5 (chaperonin containing TCP1 subunit 5)
- Mir15b (microRNA 15b)
- Wnk1 (WNK lysine deficient protein kinase 1)
- Sptlc2 (serine palmitoyltransferase, long chain base subunit 2)
- Slc25a19 (solute carrier family 25 member 19)
- Iars2 (isoleucyl-tRNA synthetase 2, mitochondrial)
- Twnk (twinkle mtDNA helicase)
- Polg2 (DNA polymerase gamma 2, accessory subunit)
- Nr3c1 (nuclear receptor subfamily 3, group C, member 1)
- Rnaseh2a (ribonuclease H2, subunit A)
- Mfn2 (mitofusin 2)
- Cct4 (chaperonin containing TCP1 subunit 4)
- Ctsb (cathepsin B)
- Cyc1 (cytochrome c-1)
- Mars1 (methionyl-tRNA synthetase 1)
- Dnmt1 (DNA methyltransferase 1)
- Ccl28 (C-C motif chemokine ligand 28)

Identifier: DOID:1389
Synonyms: acquired polyneuropathies; acquired polyneuropathy; Familial Polyneuropathies; Familial Polyneuropathy; inherited polyneuropathy; motor polyneuropathies
Parent terms: is a peripheral nervous system disease
Child terms with annotated genes: hereditary sensory and autonomic neuropathy (23); 46,XY gonadal dysgenesis with minifascicular neuropathy (1); mitochondrial DNA depletion syndrome 16B (1); PHARC syndrome (1); PCWH syndrome (2); Tangier disease (1); alcoholic neuropathy (5); sensory peripheral neuropathy (19); polyradiculoneuropathy (12); demyelinating polyneuropathy (11); PARKINSONISM WITH POLYNEUROPATHY (1); DEAFNESS, CATARACT, IMPAIRED INTELLECTUAL DEVELOPMENT, AND POLYNEUROPATHY (1); Leukoencephalopathy with Dystonia and Motor Neuropathy (1); Polyendocrine-Polyneuropathy Syndrome (1); Thiamine Metabolism Dysfunction Syndrome 4 (Bilateral Striatal Degeneration and Progressive Polyneuropathy Type) (1); Ribose 5-Phosphate Isomerase Deficiency (1)
